Compound: 6-Chrysenamine
Species: Homo sapiens
Database: DSigDB
Evidence: PubChem bioassay activity

Targets (6):
- CFTR (CF transmembrane conductance regulator)
- COPS5 (COP9 signalosome subunit 5)
- DNMT1 (DNA methyltransferase 1)
- DRD2 (dopamine receptor D2)
- GMNN (geminin DNA replication inhibitor): Potency 20.5962 uM
- LARGE1 (LARGE xylosyl- and glucuronyltransferase 1)
